Organism: Homo sapiens
Source: KEA3, KinomeScan library
Content: kinases bound by a drug in KINOMEscan assays

Kinases bound (134):
- AKT1 (AKT serine/threonine kinase 1)
- GSK3A (glycogen synthase kinase 3 alpha)
- CDK16 (cyclin dependent kinase 16)
- KPCD
- CDC42BPB (CDC42 binding protein kinase beta)
- CLK3 (CDC like kinase 3)
- LATS2 (large tumor suppressor kinase 2)
- CSNK1D (casein kinase 1 delta)
- PIM3 (Pim-3 proto-oncogene, serine/threonine kinase)
- KIT (KIT proto-oncogene, receptor tyrosine kinase)
- MAP4K2 (mitogen-activated protein kinase kinase kinase kinase 2)
- CDKL2 (cyclin dependent kinase like 2)
- CSNK1G3 (casein kinase 1 gamma 3)
- PIP5K1A (phosphatidylinositol-4-phosphate 5-kinase type 1 alpha)
- NUAK2 (NUAK family kinase 2)
- PKN2 (protein kinase N2)
- KPCT
- CDK18 (cyclin dependent kinase 18)
- MAPK10 (mitogen-activated protein kinase 10)
- STK26 (serine/threonine kinase 26)
- CSNK2A2 (casein kinase 2 alpha 2)
- GAK (cyclin G associated kinase)
- MERTK (MER proto-oncogene, tyrosine kinase)
- MAPK15 (mitogen-activated protein kinase 15)
- PKAC
- M4K3
- PHKG2 (phosphorylase kinase catalytic subunit gamma 2)
- MP2K3
- DAPK2 (death associated protein kinase 2)
- SRPK3 (SRSF protein kinase 3)
- CAMK2A (calcium/calmodulin dependent protein kinase II alpha)
- CLK4 (CDC like kinase 4)
- RPS6KA4 (ribosomal protein S6 kinase A4)
- PAK5 (p21 (RAC1) activated kinase 5)
- DYRK1B (dual specificity tyrosine phosphorylation regulated kinase 1B)
- RET (ret proto-oncogene)
- PIP4K2B (phosphatidylinositol-5-phosphate 4-kinase type 2 beta)
- CLK2 (CDC like kinase 2)
- CAMKK2 (calcium/calmodulin dependent protein kinase kinase 2)
- PKN1 (protein kinase N1)
- RPS6KA2 (ribosomal protein S6 kinase A2)
- PAK4 (p21 (RAC1) activated kinase 4)
- STK11 (serine/threonine kinase 11)
- MAP3K3 (mitogen-activated protein kinase kinase kinase 3)
- MYLK (myosin light chain kinase)
- PIM2 (Pim-2 proto-oncogene, serine/threonine kinase)
- GSK3B (glycogen synthase kinase 3 beta)
- MAP3K7 (mitogen-activated protein kinase kinase kinase 7)
- CAMK2B (calcium/calmodulin dependent protein kinase II beta)
- CDK3 (cyclin dependent kinase 3)
- KPCD1
- CDK9 (cyclin dependent kinase 9)
- BMP2K (BMP2 inducible kinase)
- SRPK2 (SRSF protein kinase 2)
- TAOK3 (TAO kinase 3)
- ULK1 (unc-51 like autophagy activating kinase 1)
- PHKG1 (phosphorylase kinase catalytic subunit gamma 1)
- KC1G1
- CHUK (component of inhibitor of nuclear factor kappa B kinase complex)
- SRPK1 (SRSF protein kinase 1)
- AKT3 (AKT serine/threonine kinase 3)
- MAP4K5 (mitogen-activated protein kinase kinase kinase kinase 5)
- KKCC1
- CDK7 (cyclin dependent kinase 7)
- ULK2 (unc-51 like autophagy activating kinase 2)
- PGFRB
- JAK3 (Janus kinase 3)
- MKNK1 (MAPK interacting serine/threonine kinase 1)
- RIOK2 (RIO kinase 2)
- KPCD3
- CDK19 (cyclin dependent kinase 19)
- RIOK1 (RIO kinase 1)
- AURKC (aurora kinase C)
- CDK8 (cyclin dependent kinase 8)
- KPCL
- KGP2
- CDC42BPG (CDC42 binding protein kinase gamma)
- CLK1 (CDC like kinase 1)
- DCLK3 (doublecortin like kinase 3)
- PAK6 (p21 (RAC1) activated kinase 6)
- CDK14 (cyclin dependent kinase 14)
- ROCK2 (Rho associated coiled-coil containing protein kinase 2)
- KGP1
- TIE1 (tyrosine kinase with immunoglobulin like and EGF like domains 1)
- IRAK3 (interleukin 1 receptor associated kinase 3)
- CAMK1 (calcium/calmodulin dependent protein kinase I)
- AXL (AXL receptor tyrosine kinase)
- AAK1 (AP2 associated kinase 1)
- MINK1 (misshapen like kinase 1)
- CAMK1D (calcium/calmodulin dependent protein kinase ID)
- CDK15 (cyclin dependent kinase 15)
- MK13
- CSNK1A1L (casein kinase 1 alpha 1 like)
- CAMK2G (calcium/calmodulin dependent protein kinase II gamma)
- STK17A (serine/threonine kinase 17a)
- STK33 (serine/threonine kinase 33)
- MAP4K4 (mitogen-activated protein kinase kinase kinase kinase 4)
- DAPK1 (death associated protein kinase 1)
- PIM1 (Pim-1 proto-oncogene, serine/threonine kinase)
- IKBKB (inhibitor of nuclear factor kappa B kinase subunit beta)
- STK17B (serine/threonine kinase 17b)
- TNIK (TRAF2 and NCK interacting kinase)
- KPCE
- MLCK
- RIOK3 (RIO kinase 3)
- TAOK1 (TAO kinase 1)
- M4K1
- STK3 (serine/threonine kinase 3)
- IKBKE (inhibitor of nuclear factor kappa B kinase subunit epsilon)
- MARK2 (microtubule affinity regulating kinase 2)
- HIPK1 (homeodomain interacting protein kinase 1)
- PAK2 (p21 (RAC1) activated kinase 2)
- CSNK2A1 (casein kinase 2 alpha 1)
- FLT3 (fms related receptor tyrosine kinase 3)
- KPCD2
- PAK1 (p21 (RAC1) activated kinase 1)
- CDK17 (cyclin dependent kinase 17)
- KC1G2
- MARK3 (microtubule affinity regulating kinase 3)
- MELK (maternal embryonic leucine zipper kinase)
- MYLK4 (myosin light chain kinase family member 4)
- CIT (citron rho-interacting serine/threonine kinase)
- LATS1 (large tumor suppressor kinase 1)
- KCC2D
- MKNK2 (MAPK interacting serine/threonine kinase 2)
- MK12
- RPS6KA5 (ribosomal protein S6 kinase A5)
- CDC42BPA (CDC42 binding protein kinase alpha)
- CSNK1E (casein kinase 1 epsilon)
- DAPK3 (death associated protein kinase 3)
- AKT2 (AKT serine/threonine kinase 2)
- SLC12A7 (solute carrier family 12 member 7)
- PRKX (protein kinase cAMP-dependent X-linked catalytic subunit)
- DMPK (DM1 protein kinase)

Set: A443654
